Relations of Homo sapiens COA5 in curated interaction databases, through Pathway Commons

COA5 interacts with A2ML1 (BioGRID) [PMID 33961781]; APP (BioGRID) [PMID 21832049]; CASP14 (BioGRID) [PMID 33961781]; CHCHD4 (BioGRID) [PMID 33961781]; CRABP2 (BioGRID) [PMID 33961781]; CYSRT1 (IntAct/BioGRID) [PMID 32296183]; GAPDHS (BioGRID) [PMID 33961781]; GFAP (BioGRID) [PMID 33961781]; KRT31 (IntAct/BioGRID) [PMID 25416956]; KRTAP1-3 (IntAct/BioGRID) [PMID 32296183]; POF1B (BioGRID) [PMID 33961781]; PTBP3 (IntAct) [PMID 22575643]; RNASE7 (BioGRID) [PMID 33961781]; S100A7 (BioGRID) [PMID 33961781]; S100A7A (BioGRID) [PMID 33961781]; SDR9C7 (BioGRID) [PMID 33961781]; SERPINB3 (BioGRID) [PMID 33961781]; SERPINB4 (BioGRID) [PMID 33961781]; SERPINB8 (BioGRID) [PMID 33961781]; TCF4 (IntAct/BioGRID) [PMID 32296183]; TYMP (BioGRID) [PMID 33961781]; ZRANB1 (BioGRID) [PMID 35944360].